unc-3 (Transcription factor unc-3)
Caenorhabditis elegans, TFLink, small- and large-scale evidence

Targets (12):
ears-2 ftt-2 idhg-1 mlcd-1 mrps-28 mtcu-2 plrg-1 rpl-15 rpl-3 spe-48 sre-23 tasp-1
